Organism: Caenorhabditis elegans
Source: WormBase phenotype annotations

Genes whose perturbation gives this phenotype (5):
- atx-2 (Ataxin-2 homolog;Sm domain-containing protein): (RNAi) WBPaper00024364
- top-3A (DNA topoisomerase 3): (RNAi) WBPaper00004118
- hlh-2 (Helix-loop-helix protein hlh-2): (RNAi) WBPaper00033102
- daf-9 (3-ketosteroid oxygenase;Cytochrome P450): (allele) WBPaper00005086
- D2045.5 (non-specific serine/threonine protein kinase): (RNAi) WBPaper00024364

Phenotype: hermaphrodite germline proliferation variant
Nuclear divisions in the germ line of hermaphrodites are either expanded are reduced compared to control.
Identifier: WBPhenotype:0000892
Parent terms: is a germline proliferation variant
